# Coenzyme A biosynthesis

Organism: Rattus norvegicus
Source: PANTHER Pathway, Enrichment Map gene sets
Note: members projected from human orthologs

Genes (4):
- Dcakd (dephospho-CoA kinase domain containing)
- Pank1 (pantothenate kinase 1)
- Pank3 (pantothenate kinase 3)
- Pank4 (pantothenate kinase 4)

Identifier: P02736
